# AG 213

Organism: Homo sapiens
Source: DSigDB
Evidence: ChEMBL activity

Targets (14):
- ALDH1A1 (aldehyde dehydrogenase 1 family member A1): Potency 2238.7 nM; Potency 8912.5 nM
- ALOX12 (arachidonate 12-lipoxygenase, 12S type): Potency 12589.3 nM
- ALOX15 (arachidonate 15-lipoxygenase): Potency 3981.1 nM; Potency 1995.3 nM
- ALOX15B (arachidonate 15-lipoxygenase type B): Potency 25118.9 nM
- CYP1A2 (cytochrome P450 family 1 subfamily A member 2): AC50 12589.2 nM; AC50 6309.57 nM
- CYP2C19 (cytochrome P450 family 2 subfamily C member 19): AC50 25118.9 nM; Potency 25118.9 nM
- CYP3A4 (cytochrome P450 family 3 subfamily A member 4): AC50 15848.9 nM; Potency 15848.9 nM; Potency 12589.3 nM; AC50 12589.2 nM
- HIF1A (hypoxia inducible factor 1 subunit alpha): Potency 10000.0 nM
- HPGD (15-hydroxyprostaglandin dehydrogenase): Potency 8912.5 nM
- HSD17B10 (hydroxysteroid 17-beta dehydrogenase 10): Potency 12589.3 nM; Potency 1258.9 nM; Potency 100.0 nM
- MAPK1 (mitogen-activated protein kinase 1): Potency 15848.9 nM
- MAPT (microtubule associated protein tau): Potency 15848.9 nM; Potency 2238.7 nM
- NFKB1 (nuclear factor kappa B subunit 1): Potency 5623.4 nM
- RECQL (RecQ like helicase): Potency 5623.4 nM
